Organism: Xenopus tropicalis
Source: Gene Ontology annotations
Aspect: biological process
Evidence codes: IEA electronic annotation

Genes annotated directly (1):
- extl3 (exostosin like glycosyltransferase 3): acts upstream of or within, IEA

GO term: positive regulation of keratinocyte proliferation
Any process that increases the rate, frequency or extent of keratinocyte proliferation. Keratinocyte proliferation is the multiplication or reproduction of keratinocytes, resulting in the expansion of a cell population.
Identifier: GO:0010838
Parent terms: is a regulation of keratinocyte proliferation; is a positive regulation of epithelial cell proliferation
Regulates: positively regulates keratinocyte proliferation
